Set: MP_ABNORMAL_HINDGUT_MORPHOLOGY
Species: Mus musculus
Database: MSigDB 2026.2.Mm, Mammalian Phenotype Ontology
Description: any structural anomaly of the caudal portion of the primitive digestive tube of the embryo
Exact source: MP:0008786

Members (11):
- Cyp26a1 (cytochrome P450, family 26, subfamily a, polypeptide 1)
- Dact1 (dishevelled-binding antagonist of beta-catenin 1)
- Ednrb (endothelin receptor type B)
- Fgf10 (fibroblast growth factor 10)
- Foxf1 (forkhead box F1)
- Mixl1 (Mix paired-like homeobox)
- Nodal (nodal growth differentiation factor)
- Nr6a1 (nuclear receptor subfamily 6, group A, member 1)
- Ovol2 (ovo like zinc finger 2)
- Ror2 (receptor tyrosine kinase-like orphan receptor 2)
- Sox17 (SRY (sex determining region Y)-box 17)
